resistance to chemicals: increased (citral) (part 2 of 2)
Saccharomyces cerevisiae S288C, Saccharomyces Genome Database phenotype annotations

Parent terms: is a resistance to chemicals: increased

Genes whose perturbation gives this phenotype, continued:
- ETT1: null, systematic mutation set PMID:38790757
- RBH2: null, systematic mutation set PMID:38790757
- RPS1A: null, systematic mutation set PMID:38790757
- YML018C: null, systematic mutation set PMID:38790757
- ATG2: null, systematic mutation set PMID:38790757
- MRPL39: null, systematic mutation set PMID:38790757
- PXA2: null, systematic mutation set PMID:38790757
- WHI2: null, systematic mutation set PMID:38790757
- SGO1: null, systematic mutation set PMID:38790757
- GTT3: null, systematic mutation set PMID:38790757
- TUM1: null, systematic mutation set PMID:38790757
- IBD2: null, systematic mutation set PMID:38790757
- PYK2: null, systematic mutation set PMID:38790757
- RPS25B: null, systematic mutation set PMID:38790757
- IRC4: null, systematic mutation set PMID:38790757
- KIN4: null, systematic mutation set PMID:38790757
- NNR1: null, systematic mutation set PMID:38790757
- APE1: null, systematic mutation set PMID:38790757
- CTF3: null, systematic mutation set PMID:38790757
- LOT5: null, systematic mutation set PMID:38790757
- LUG1: null, systematic mutation set PMID:38790757
- CBP2: null, systematic mutation set PMID:38790757
- SWS2: null, systematic mutation set PMID:38790757
- SDH7: null, systematic mutation set PMID:38790757
- SNF1: null, systematic mutation set PMID:38790757
- FAR1: null, systematic mutation set PMID:38790757
- YNL193W: null, systematic mutation set PMID:38790757
- AFI1 (Afi1p): null, systematic mutation set PMID:38790757
- YAP5: null, systematic mutation set PMID:38790757
- LPX1: null, systematic mutation set PMID:38790757
- MSH1: null, systematic mutation set PMID:38790757
- MET28: null, systematic mutation set PMID:38790757
- URA4: null, systematic mutation set PMID:38790757
- YPT53: null, systematic mutation set PMID:38790757
- MNR2: null, systematic mutation set PMID:38790757
- HSL1: null, systematic mutation set PMID:38790757
- YKL107W (putative short-chain dehydrogenase/reductase): null, systematic mutation set PMID:38790757
- MRS2: null, systematic mutation set PMID:38790757
- GMC1: null, systematic mutation set PMID:38790757
- COG6: null, systematic mutation set PMID:38790757
- PSP1: null, systematic mutation set PMID:38790757
- TRS33: null, systematic mutation set PMID:38790757
- GIM3: null, systematic mutation set PMID:38790757
- SPS100: null, systematic mutation set PMID:38790757
- CYT2: null, systematic mutation set PMID:38790757
- BNA2 (dioxygenase BNA2): null, systematic mutation set PMID:38790757
- GIM4: null, systematic mutation set PMID:38790757
- TDA7: null, systematic mutation set PMID:38790757
- HNT3: null, systematic mutation set PMID:38790757
- NFI1: null, systematic mutation set PMID:38790757
- OST6: null, systematic mutation set PMID:38790757
- DGA1: null, systematic mutation set PMID:38790757
- CYC2: null, systematic mutation set PMID:38790757
- SET1: null, systematic mutation set PMID:38790757
- RSM28: null, systematic mutation set PMID:38790757
- VTC4: null, systematic mutation set PMID:38790757
- HCS1: null, systematic mutation set PMID:38790757
- NFU1: null, systematic mutation set PMID:38790757
- RSM22: null, systematic mutation set PMID:38790757
- TGL5: null, systematic mutation set PMID:38790757
- MSA1: null, systematic mutation set PMID:38790757
- NRE1 (sepiapterin reductase family protein): null, systematic mutation set PMID:38790757
- GGA2: null, systematic mutation set PMID:38790757
- SAP185: null, systematic mutation set PMID:38790757
- SLZ1: null, systematic mutation set PMID:38790757
- YNL115C: null, systematic mutation set PMID:38790757
- IME1: null, systematic mutation set PMID:38790757
- PSG1: null, systematic mutation set PMID:38790757
- COX6: null, systematic mutation set PMID:38790757
- YHR138C: null, systematic mutation set PMID:38790757
- CPR2: null, systematic mutation set PMID:38790757
- DBR1: null, systematic mutation set PMID:38790757
- GEP4: null, systematic mutation set PMID:38790757
- ATG4: null, systematic mutation set PMID:38790757
- PPN2: null, systematic mutation set PMID:38790757
- CBF1 (Cbf1p): null, systematic mutation set PMID:38790757
- YOR019W: null, systematic mutation set PMID:38790757
- AFG1: null, systematic mutation set PMID:38790757
- MRPL23 (mitochondrial 54S ribosomal protein uL13m MRPL23): null, systematic mutation set PMID:38790757
- LDB19: null, systematic mutation set PMID:38790757
- JJJ2: null, systematic mutation set PMID:38790757
- ELA1: null, systematic mutation set PMID:38790757
- MIT1: null, systematic mutation set PMID:38790757
- YOR186W: null, systematic mutation set PMID:38790757
- PAC11: null, systematic mutation set PMID:38790757
- VPS72 (Vps72p): null, systematic mutation set PMID:38790757
- YNL095C: null, systematic mutation set PMID:38790757
- KCH1: null, systematic mutation set PMID:38790757
- PMS1: null, systematic mutation set PMID:38790757
- CYC7: null, systematic mutation set PMID:38790757
- BLI1: null, systematic mutation set PMID:38790757
- BER1: null, systematic mutation set PMID:38790757
- TDH2 (glyceraldehyde-3-phosphate dehydrogenase (phosphorylating) TDH2): null, systematic mutation set PMID:38790757
- UBP2: null, systematic mutation set PMID:38790757
- JJJ1: null, systematic mutation set PMID:38790757
- CIM1: null, systematic mutation set PMID:38790757
- UBX2: null, systematic mutation set PMID:38790757
- GNT1: null, systematic mutation set PMID:38790757
- ENV9: null, systematic mutation set PMID:38790757
- MPF1: null, systematic mutation set PMID:38790757
- ARC18: null, systematic mutation set PMID:38790757
- TRR2: null, systematic mutation set PMID:38790757
- TFB6 (TFIIH complex subunit TFB6): null, systematic mutation set PMID:38790757
- TCD2 (tRNA threonylcarbamoyladenosine dehydratase): null, systematic mutation set PMID:38790757
- YEA6 (NAD+ transporter): null, systematic mutation set PMID:38790757
- SWT1: null, systematic mutation set PMID:38790757
- PIH1: null, systematic mutation set PMID:38790757
- SPF1: null, systematic mutation set PMID:38790757
- ADE2 (phosphoribosylaminoimidazole carboxylase ADE2): null, systematic mutation set PMID:38790757
- SOM1: null, systematic mutation set PMID:38790757
- MSR1: null, systematic mutation set PMID:38790757
- RPS14B: null, systematic mutation set PMID:38790757
- MUM3: null, systematic mutation set PMID:38790757
- DUG3: null, systematic mutation set PMID:38790757
- PUS7: null, systematic mutation set PMID:38790757
- DGR2: null, systematic mutation set PMID:38790757
- YKL091C: null, systematic mutation set PMID:38790757
- APS2: null, systematic mutation set PMID:38790757
- RIF2: null, systematic mutation set PMID:38790757
- DCG1: null, systematic mutation set PMID:38790757
- YPK9: null, systematic mutation set PMID:38790757
- QCR7: null, systematic mutation set PMID:38790757
- YLR456W: null, systematic mutation set PMID:38790757
- YLR415C (uncharacterized protein): null, systematic mutation set PMID:38790757
- TSR2: null, systematic mutation set PMID:38790757
- MPH1 (3'-5' DNA helicase): null, systematic mutation set PMID:38790757
- AVT4: null, systematic mutation set PMID:38790757
- YKL069W: null, systematic mutation set PMID:38790757
- PDR16: null, systematic mutation set PMID:38790757
- GCY1: null, systematic mutation set PMID:38790757
- CWC21: null, systematic mutation set PMID:38790757
- EXO1: null, systematic mutation set PMID:38790757
- TUF1: null, systematic mutation set PMID:38790757
- CIN1 (Cin1p): null, systematic mutation set PMID:38790757
- SHE4 (She4p): null, systematic mutation set PMID:38790757
- ARP8: null, systematic mutation set PMID:38790757
- YNL195C: null, systematic mutation set PMID:38790757
- EMI2: null, systematic mutation set PMID:38790757
- NSG2: null, systematic mutation set PMID:38790757
- CUZ1: null, systematic mutation set PMID:38790757
- RPN13: null, systematic mutation set PMID:38790757
- RCI50: null, systematic mutation set PMID:38790757
- DIC1: null, systematic mutation set PMID:38790757
- YKL106C-A: null, systematic mutation set PMID:38790757
- GAG1: null, systematic mutation set PMID:38790757
- ERP5: null, systematic mutation set PMID:38790757
- VPS21: null, systematic mutation set PMID:38790757
- RPL8A: null, systematic mutation set PMID:38790757
- APL1: null, systematic mutation set PMID:38790757
- DFG16: null, systematic mutation set PMID:38790757
- GLC3: null, systematic mutation set PMID:38790757
- ADE12 (adenylosuccinate synthase): null, systematic mutation set PMID:38790757
- MDM32: null, systematic mutation set PMID:38790757
- DUS3: null, systematic mutation set PMID:38790757
- NRK1: null, systematic mutation set PMID:38790757
- YIR016W: null, systematic mutation set PMID:38790757
- NUP2: null, systematic mutation set PMID:38790757
- STE23: null, systematic mutation set PMID:38790757
- NRT1: null, systematic mutation set PMID:38790757
- YNL208W: null, systematic mutation set PMID:38790757
- CNM67: null, systematic mutation set PMID:38790757
- RPL26A (60S ribosomal protein uL24 RPL26A): null, systematic mutation set PMID:38790757
- VAM3: null, systematic mutation set PMID:38790757
- TGL1 (sterol esterase): null, systematic mutation set PMID:38790757
- MTQ1: null, systematic mutation set PMID:38790757
- YOR293C-A: null, systematic mutation set PMID:38790757
- FBP1: null, systematic mutation set PMID:38790757
- RPS28A: null, systematic mutation set PMID:38790757
- MIC27: null, systematic mutation set PMID:38790757
- EUG1: null, systematic mutation set PMID:38790757
- YOR342C: null, systematic mutation set PMID:38790757
- MBR1: null, systematic mutation set PMID:38790757
- GRH1: null, systematic mutation set PMID:38790757
- YOR338W: null, systematic mutation set PMID:38790757
- CVM2: null, systematic mutation set PMID:38790757
- EMI1: null, systematic mutation set PMID:38790757
- RPS22B: null, systematic mutation set PMID:38790757
- SNN1: null, systematic mutation set PMID:38790757
- YSC83: null, systematic mutation set PMID:38790757
- MFI2 (Mfi2p): null, systematic mutation set PMID:38790757
- DUS4: null, systematic mutation set PMID:38790757
- DSC3: null, systematic mutation set PMID:38790757
- PLM2: null, systematic mutation set PMID:38790757
- REH1: null, systematic mutation set PMID:38790757
- UTR4: null, systematic mutation set PMID:38790757
- FAA1: null, systematic mutation set PMID:38790757
- AGE1: null, systematic mutation set PMID:38790757
- CHS6: null, systematic mutation set PMID:38790757
- GDH1: null, systematic mutation set PMID:38790757
- BIM1: null, systematic mutation set PMID:38790757
- VAC8: null, systematic mutation set PMID:38790757
- NST1: null, systematic mutation set PMID:38790757
- QCR10: null, systematic mutation set PMID:38790757
- MRX7: null, systematic mutation set PMID:38790757
- IRC22 (Irc22p): null, systematic mutation set PMID:38790757
- BDF1: null, systematic mutation set PMID:38790757
- NUP100: null, systematic mutation set PMID:38790757
- VAC14 (Vac14p): null, systematic mutation set PMID:38790757
- CPS1: null, systematic mutation set PMID:38790757
- STE4: null, systematic mutation set PMID:38790757
- MEP2: null, systematic mutation set PMID:38790757
- DCK1: null, systematic mutation set PMID:38790757
- SWC7: null, systematic mutation set PMID:38790757
- DAL7: null, systematic mutation set PMID:38790757
- URE2: null, systematic mutation set PMID:38790757
- PAC1: null, systematic mutation set PMID:38790757
- HPA3: null, systematic mutation set PMID:38790757
- SLY41: null, systematic mutation set PMID:38790757
- VPS24: null, systematic mutation set PMID:38790757
- REC102: null, systematic mutation set PMID:38790757
- PNT1: null, systematic mutation set PMID:38790757
- YER010C: null, systematic mutation set PMID:38790757
- MCO10: null, systematic mutation set PMID:38790757
- NMA111: null, systematic mutation set PMID:38790757
- SWT21 (Swt21p): null, systematic mutation set PMID:38790757
- YEL023C: null, systematic mutation set PMID:38790757
- CMC1: null, systematic mutation set PMID:38790757
- VID27: null, systematic mutation set PMID:38790757
- YOR131C: null, systematic mutation set PMID:38790757
- YOR111W: null, systematic mutation set PMID:38790757
- MCH5 (riboflavin transporter): null, systematic mutation set PMID:38790757
- MRP49: null, systematic mutation set PMID:38790757
- LRP1: null, systematic mutation set PMID:38790757
- OSI1: null, systematic mutation set PMID:38790757
- AAN1: null, systematic mutation set PMID:38790757
- TMA46: null, systematic mutation set PMID:38790757
- MIP6: null, systematic mutation set PMID:38790757
- GPA2: null, systematic mutation set PMID:38790757
- PEX17: null, systematic mutation set PMID:38790757
- ANR2: null, systematic mutation set PMID:38790757
- RDL1: null, systematic mutation set PMID:38790757
- RPS18B (40S ribosomal protein uS13 RPS18B): null, systematic mutation set PMID:38790757
- BFA1: null, systematic mutation set PMID:38790757
- IKI3: null, systematic mutation set PMID:38790757
- OPT1: null, systematic mutation set PMID:38790757
- NAM8: null, systematic mutation set PMID:38790757
- IGO2: null, systematic mutation set PMID:38790757
- MCA1: null, systematic mutation set PMID:38790757
- OAC1: null, systematic mutation set PMID:38790757
- SPE1: null, systematic mutation set PMID:38790757
- YJU3 (acylglycerol lipase): null, systematic mutation set PMID:38790757
- SFL1: null, systematic mutation set PMID:38790757
- MDH1: null, systematic mutation set PMID:38790757
- RPS30B: null, systematic mutation set PMID:38790757
- FPR4: null, systematic mutation set PMID:38790757
- AUS1: null, systematic mutation set PMID:38790757
- MAK10: null, systematic mutation set PMID:38790757
- TMA20: null, systematic mutation set PMID:38790757
- VMA8: null, systematic mutation set PMID:38790757
- ISN1: null, systematic mutation set PMID:38790757
- RPL20B: null, systematic mutation set PMID:38790757
- YIL165C: null, systematic mutation set PMID:38790757
- PSP2: null, systematic mutation set PMID:38790757
- YNL092W: null, systematic mutation set PMID:38790757
- TPK3: null, systematic mutation set PMID:38790757
- AVT2: null, systematic mutation set PMID:38790757
- CMR2: null, systematic mutation set PMID:38790757
- MKS1: null, systematic mutation set PMID:38790757
- GZF3: null, systematic mutation set PMID:38790757
- PAU2: null, systematic mutation set PMID:38790757
- HSP31: null, systematic mutation set PMID:38790757
- NEL1: null, systematic mutation set PMID:38790757
- BLS1: null, systematic mutation set PMID:38790757
- YOR268C: null, systematic mutation set PMID:38790757
- RGS2: null, systematic mutation set PMID:38790757
- RPS29A: null, systematic mutation set PMID:38790757
- CNB1: null, systematic mutation set PMID:38790757
- APL2: null, systematic mutation set PMID:38790757
- YEF1: null, systematic mutation set PMID:38790757
- HMS1: null, systematic mutation set PMID:38790757
- YSC84: null, systematic mutation set PMID:38790757
- EAF5: null, systematic mutation set PMID:38790757
- EFM1: null, systematic mutation set PMID:38790757
- SAM2: null, systematic mutation set PMID:38790757
- BNR1: null, systematic mutation set PMID:38790757
- MDM30: null, systematic mutation set PMID:38790757
- TRM12: null, systematic mutation set PMID:38790757
- CDC73: null, systematic mutation set PMID:38790757
- SNC2: null, systematic mutation set PMID:38790757
- CNA1: null, systematic mutation set PMID:38790757
- TES1: null, systematic mutation set PMID:38790757
- ARO9: null, systematic mutation set PMID:38790757
- HOT13: null, systematic mutation set PMID:38790757
- SWE1: null, systematic mutation set PMID:38790757
- COX23: null, systematic mutation set PMID:38790757
- YOR012W: null, systematic mutation set PMID:38790757
- GYP1: null, systematic mutation set PMID:38790757
- YUR1: null, systematic mutation set PMID:38790757
- MIP1: null, systematic mutation set PMID:38790757
- GPX1: null, systematic mutation set PMID:38790757
- TCD1: null, systematic mutation set PMID:38790757
- GET4: null, systematic mutation set PMID:38790757
- SPO77: null, systematic mutation set PMID:38790757
- PSY2: null, systematic mutation set PMID:38790757
- TPO5: null, systematic mutation set PMID:38790757
